Compounds and their targets, Probes & Drugs
Organism: Homo sapiens

JWH 073 6-hydroxyindole metabolite: CNR1 (biochemical pActivity 5.89)
PD174993: CNR1 (biochemical pActivity 5.89); CNR2 (biochemical pActivity 9.3; cellular pActivity 7.37)
PD242096: CNR1 (biochemical pActivity 5.89; cellular pActivity 6.86)
WAY-352086: CNR1 (biochemical pActivity 5.8; cellular pActivity 5.3)
CB13: CNR1 (biochemical pActivity 5.8; cellular pActivity 7.64); CYP2C9 (biochemical pActivity 4.09); CNR2 (biochemical pActivity 7.72; cellular pActivity 7.28)
URB447: CNR1 (biochemical pActivity 5.9); CNR2 (cellular pActivity 7.39)
SER-601: CNR1 (biochemical pActivity 5.91; cellular pActivity 5.91); CNR2 (biochemical pActivity 8.2; cellular pActivity 8.2)
PD167757: CNR1 (biochemical pActivity 5.92); CNR2 (biochemical pActivity 5.92)
PD089840: CNR1 (biochemical pActivity 5.92; cellular pActivity 6.58); CNR2 (cellular pActivity 5.0)
N-(3,5-dimethoxyphenethyl)oleamide: CNR1 (biochemical pActivity 5.94)
PD089822: CNR1 (biochemical pActivity 5.96; cellular pActivity 5.99)
PD089830: CNR1 (biochemical pActivity 5.96; cellular pActivity 6.28); CNR2 (cellular pActivity 5.0)
JWH-201: CNR1 (biochemical pActivity 5.97); CNR2 (biochemical pActivity 6.35)
JWH 072: CNR1 (biochemical pActivity 5.98); CNR2 (biochemical pActivity 6.77)
JWH-120: CNR1 (biochemical pActivity 5.98); CNR2 (biochemical pActivity 8.21)
PD179255: CNR1 (biochemical pActivity 5.98; cellular pActivity 5.96)
WAY-602217: CNR1 (biochemical pActivity 5.9; cellular pActivity 5.2)
PD091889: CNR1 (biochemical pActivity 6.0)
PD174761: CNR1 (biochemical pActivity 6.04); CNR2 (biochemical pActivity 9.57)
PD091076: CNR1 (biochemical pActivity 6.07; cellular pActivity 6.07); CNR2 (biochemical pActivity 4.68; cellular pActivity 4.68)
PD091184: CNR1 (biochemical pActivity 6.0; cellular pActivity 6.0); CNR2 (biochemical pActivity 7.84; cellular pActivity 7.84)
JWH-404: CNR1 (biochemical pActivity 6.11); CNR2 (biochemical pActivity 6.17)
PD177910: CNR1 (biochemical pActivity 6.11; cellular pActivity 7.73); CNR2 (cellular pActivity 6.67); TRPV1 (cellular pActivity 7.47)
LH 21: CNR1 (biochemical pActivity 6.14); CNR2 (biochemical pActivity 5.51)
PD089722: CNR1 (biochemical pActivity 6.15); OPRM1 (biochemical pActivity 5.18)
cis-N-oleoylcyclopropanolamide: CNR1 (biochemical pActivity 6.15); TRPV1 (biochemical pActivity 7.02); CNR2 (biochemical pActivity 5.74)
N-(2,4-dimethoxyphenethyl)oleamide: CNR1 (biochemical pActivity 6.16)
JWH-133: CNR1 (biochemical pActivity 6.17; cellular pActivity 6.55); CNR2 (agonist; biochemical pActivity 8.5; cellular pActivity 7.09)
PD187478: CNR1 (biochemical pActivity 6.18)
JWH-342: CNR1 (biochemical pActivity 6.19); CNR2 (cellular pActivity 6.75)
PD091186: CNR1 (biochemical pActivity 6.19; cellular pActivity 6.19); CNR2 (biochemical pActivity 8.47; cellular pActivity 8.47)
PD198181: CNR1 (biochemical pActivity 6.22)
PD089844: CNR1 (biochemical pActivity 6.22; cellular pActivity 6.64); CNR2 (cellular pActivity 5.41)
JWH-325: CNR1 (biochemical pActivity 6.24); CNR2 (biochemical pActivity 6.16)
AM1241: CNR1 (biochemical pActivity 6.24; cellular pActivity 5.9); CNR2 (agonist; biochemical pActivity 8.1; cellular pActivity 7.86)
S-444823: CNR1 (biochemical pActivity 6.24; cellular pActivity 6.34); CNR2 (biochemical pActivity 7.75; cellular pActivity 7.82)
PD240136: CNR1 (biochemical pActivity 6.25); CNR2 (biochemical pActivity 5.83)
JWH-385: CNR1 (biochemical pActivity 6.25); CNR2 (biochemical pActivity 6.38)
N-(4-methoxybenzyl)oleamide: CNR1 (biochemical pActivity 6.26)
JWH-337: CNR1 (biochemical pActivity 6.26); CNR2 (biochemical pActivity 6.62)
